vestibulocochlear nerve formation (GO:0021650)
Homo sapiens, miEAA, GO Annotations indirect mature

microRNAs (32):
- hsa-miR-6743-5p
- hsa-miR-486-3p
- hsa-miR-423-5p
- hsa-miR-6729-5p
- hsa-miR-3184-5p
- hsa-miR-4739
- hsa-miR-4756-5p
- hsa-miR-4649-5p
- hsa-miR-4441
- hsa-miR-4488
- hsa-miR-6754-5p
- hsa-miR-2277-5p
- hsa-miR-4688
- hsa-miR-4697-5p
- hsa-miR-5090
- hsa-miR-4270
- hsa-miR-570-3p
- hsa-miR-9-3p
- hsa-miR-335-5p
- hsa-let-7i-5p
- hsa-miR-4763-3p
- hsa-miR-1237-5p
- hsa-miR-6721-5p
- hsa-miR-3148
- hsa-miR-744-5p
- hsa-miR-6805-5p
- hsa-miR-1207-5p
- hsa-miR-766-5p
- hsa-miR-155-5p
- hsa-miR-7106-5p
- hsa-miR-1321
- hsa-miR-6775-5p
